Crebzf (CREB/ATF bZIP transcription factor)
Mus musculus, TFLink, small- and large-scale evidence

Targets (1):
- Adipoq (adiponectin, C1Q and collagen domain containing)
